Organism: Homo sapiens
Source: miEAA, GO Annotations indirect mature

microRNAs (1231):
hsa-let-7a-2-3p, hsa-let-7a-3p, hsa-let-7a-5p, hsa-let-7b-3p, hsa-let-7b-5p, hsa-let-7c-3p, hsa-let-7c-5p, hsa-let-7d-5p, hsa-let-7e-5p, hsa-let-7f-1-3p, hsa-let-7f-2-3p, hsa-let-7f-5p, hsa-let-7g-3p, hsa-let-7g-5p, hsa-let-7i-5p, hsa-miR-1-3p, hsa-miR-1-5p, hsa-miR-100-3p, hsa-miR-100-5p, hsa-miR-101-3p, hsa-miR-101-5p, hsa-miR-103a-3p, hsa-miR-105-5p, hsa-miR-106a-3p, hsa-miR-106a-5p,
hsa-miR-106b-3p, hsa-miR-106b-5p, hsa-miR-107, hsa-miR-10a-3p, hsa-miR-10a-5p, hsa-miR-10b-3p, hsa-miR-10b-5p, hsa-miR-1178-5p, hsa-miR-1179, hsa-miR-1182, hsa-miR-1185-1-3p, hsa-miR-1185-2-3p, hsa-miR-1185-5p, hsa-miR-1199-5p, hsa-miR-1207-3p, hsa-miR-1207-5p, hsa-miR-122-5p, hsa-miR-1224-5p, hsa-miR-1226-3p, hsa-miR-1227-3p, hsa-miR-1228-3p, hsa-miR-1228-5p, hsa-miR-1229-3p, hsa-miR-1229-5p, hsa-miR-122b-5p,
hsa-miR-1231, hsa-miR-1233-5p, hsa-miR-1236-3p, hsa-miR-1237-3p, hsa-miR-1237-5p, hsa-miR-124-3p, hsa-miR-1244, hsa-miR-1245a, hsa-miR-1245b-3p, hsa-miR-1245b-5p, hsa-miR-1247-3p, hsa-miR-1248, hsa-miR-1249-5p, hsa-miR-1250-3p, hsa-miR-1252-3p, hsa-miR-1252-5p, hsa-miR-1253, hsa-miR-1257, hsa-miR-1258, hsa-miR-125a-5p, hsa-miR-125b-5p, hsa-miR-126-3p, hsa-miR-126-5p, hsa-miR-1260b, hsa-miR-1261,
hsa-miR-1262, hsa-miR-1263, hsa-miR-1265, hsa-miR-1266-3p, hsa-miR-1266-5p, hsa-miR-1270, hsa-miR-1271-5p, hsa-miR-1273h-3p, hsa-miR-1273h-5p, hsa-miR-1275, hsa-miR-1277-5p, hsa-miR-128-3p, hsa-miR-1283, hsa-miR-1284, hsa-miR-1285-3p, hsa-miR-1286, hsa-miR-1289, hsa-miR-129-2-3p, hsa-miR-129-5p, hsa-miR-1293, hsa-miR-1294, hsa-miR-1296-3p, hsa-miR-1296-5p, hsa-miR-1297, hsa-miR-1298-5p,
hsa-miR-1299, hsa-miR-1301-3p, hsa-miR-1302, hsa-miR-1303, hsa-miR-1304-3p, hsa-miR-1304-5p, hsa-miR-1306-5p, hsa-miR-130a-3p, hsa-miR-130b-3p, hsa-miR-130b-5p, hsa-miR-132-3p, hsa-miR-1321, hsa-miR-1324, hsa-miR-133a-3p, hsa-miR-133b, hsa-miR-134-3p, hsa-miR-135a-5p, hsa-miR-135b-5p, hsa-miR-136-3p, hsa-miR-137-3p, hsa-miR-138-5p, hsa-miR-139-5p, hsa-miR-140-3p, hsa-miR-142-3p, hsa-miR-143-3p,
hsa-miR-143-5p, hsa-miR-145-5p, hsa-miR-1468-3p, hsa-miR-146a-3p, hsa-miR-146a-5p, hsa-miR-1470, hsa-miR-147a, hsa-miR-148a-3p, hsa-miR-148a-5p, hsa-miR-148b-3p, hsa-miR-149-3p, hsa-miR-150-3p, hsa-miR-150-5p, hsa-miR-151a-3p, hsa-miR-151a-5p, hsa-miR-153-5p, hsa-miR-1539, hsa-miR-154-5p, hsa-miR-155-3p, hsa-miR-155-5p, hsa-miR-15a-5p, hsa-miR-15b-5p, hsa-miR-16-1-3p, hsa-miR-16-5p, hsa-miR-17-3p,
hsa-miR-17-5p, hsa-miR-181a-5p, hsa-miR-181b-2-3p, hsa-miR-181b-3p, hsa-miR-181b-5p, hsa-miR-181c-5p, hsa-miR-181d-5p, hsa-miR-182-5p, hsa-miR-1827, hsa-miR-183-3p, hsa-miR-183-5p, hsa-miR-185-5p, hsa-miR-186-3p, hsa-miR-186-5p, hsa-miR-187-3p, hsa-miR-187-5p, hsa-miR-18a-3p, hsa-miR-18a-5p, hsa-miR-18b-5p, hsa-miR-1909-3p, hsa-miR-190a-3p, hsa-miR-191-3p, hsa-miR-191-5p, hsa-miR-1910-3p, hsa-miR-1911-5p,
hsa-miR-1914-3p, hsa-miR-1914-5p, hsa-miR-1915-3p, hsa-miR-192-5p, hsa-miR-193b-3p, hsa-miR-193b-5p, hsa-miR-194-3p, hsa-miR-194-5p, hsa-miR-195-3p, hsa-miR-195-5p, hsa-miR-196a-3p, hsa-miR-196a-5p, hsa-miR-196b-5p, hsa-miR-197-3p, hsa-miR-197-5p, hsa-miR-1972, hsa-miR-199a-3p, hsa-miR-199a-5p, hsa-miR-199b-3p, hsa-miR-199b-5p, hsa-miR-19a-3p, hsa-miR-19a-5p, hsa-miR-19b-1-5p, hsa-miR-19b-2-5p, hsa-miR-19b-3p,
hsa-miR-200a-3p, hsa-miR-200b-3p, hsa-miR-200c-3p, hsa-miR-202-3p, hsa-miR-202-5p, hsa-miR-203a-3p, hsa-miR-203a-5p, hsa-miR-203b-3p, hsa-miR-204-5p, hsa-miR-205-5p, hsa-miR-2052, hsa-miR-2053, hsa-miR-2054, hsa-miR-20a-5p, hsa-miR-20b-5p, hsa-miR-21-5p, hsa-miR-210-3p, hsa-miR-211-3p, hsa-miR-211-5p, hsa-miR-2110, hsa-miR-2114-3p, hsa-miR-2115-5p, hsa-miR-2117, hsa-miR-212-3p, hsa-miR-214-3p,
hsa-miR-214-5p, hsa-miR-215-3p, hsa-miR-215-5p, hsa-miR-216a-3p, hsa-miR-216a-5p, hsa-miR-216b-3p, hsa-miR-216b-5p, hsa-miR-217-5p, hsa-miR-218-5p, hsa-miR-219a-2-3p, hsa-miR-219a-5p, hsa-miR-219b-3p, hsa-miR-22-3p, hsa-miR-221-3p, hsa-miR-221-5p, hsa-miR-222-3p, hsa-miR-222-5p, hsa-miR-223-3p, hsa-miR-223-5p, hsa-miR-224-5p, hsa-miR-2277-3p, hsa-miR-2392, hsa-miR-23a-3p, hsa-miR-23b-3p, hsa-miR-24-3p,
hsa-miR-2467-3p, hsa-miR-25-3p, hsa-miR-25-5p, hsa-miR-2682-5p, hsa-miR-26a-5p, hsa-miR-26b-5p, hsa-miR-27a-3p, hsa-miR-27b-3p, hsa-miR-2861, hsa-miR-2909, hsa-miR-296-3p, hsa-miR-297, hsa-miR-298, hsa-miR-299-5p, hsa-miR-29a-3p, hsa-miR-29b-1-5p, hsa-miR-29b-2-5p, hsa-miR-29b-3p, hsa-miR-29c-3p, hsa-miR-29c-5p, hsa-miR-300, hsa-miR-301a-3p, hsa-miR-301a-5p, hsa-miR-301b-3p, hsa-miR-301b-5p,
hsa-miR-302a-3p, hsa-miR-302b-3p, hsa-miR-302b-5p, hsa-miR-302c-3p, hsa-miR-302c-5p, hsa-miR-302d-3p, hsa-miR-302d-5p, hsa-miR-302e, hsa-miR-302f, hsa-miR-3065-5p, hsa-miR-30a-3p, hsa-miR-30a-5p, hsa-miR-30b-3p, hsa-miR-30b-5p, hsa-miR-30c-1-3p, hsa-miR-30c-2-3p, hsa-miR-30c-5p, hsa-miR-30d-3p, hsa-miR-30d-5p, hsa-miR-30e-3p, hsa-miR-30e-5p, hsa-miR-31-5p, hsa-miR-3115, hsa-miR-3116, hsa-miR-3117-5p,
hsa-miR-3119, hsa-miR-3120-5p, hsa-miR-3121-3p, hsa-miR-3121-5p, hsa-miR-3122, hsa-miR-3123, hsa-miR-3125, hsa-miR-3126-5p, hsa-miR-3127-3p, hsa-miR-3128, hsa-miR-3129-5p, hsa-miR-3130-5p, hsa-miR-3132, hsa-miR-3133, hsa-miR-3134, hsa-miR-3135b, hsa-miR-3138, hsa-miR-3140-3p, hsa-miR-3142, hsa-miR-3143, hsa-miR-3148, hsa-miR-3150b-3p, hsa-miR-3152-3p, hsa-miR-3153, hsa-miR-3158-3p,
hsa-miR-3159, hsa-miR-3160-3p, hsa-miR-3162-5p, hsa-miR-3163, hsa-miR-3165, hsa-miR-3166, hsa-miR-3173-3p, hsa-miR-3175, hsa-miR-3176, hsa-miR-3177-3p, hsa-miR-3177-5p, hsa-miR-3178, hsa-miR-3179, hsa-miR-3182, hsa-miR-3183, hsa-miR-3184-3p, hsa-miR-3187-3p, hsa-miR-3187-5p, hsa-miR-3189-5p, hsa-miR-3190-5p, hsa-miR-3191-5p, hsa-miR-3198, hsa-miR-3199, hsa-miR-32-5p, hsa-miR-3200-3p,
hsa-miR-3201, hsa-miR-3202, hsa-miR-320a-3p, hsa-miR-320b, hsa-miR-323a-3p, hsa-miR-324-3p, hsa-miR-324-5p, hsa-miR-326, hsa-miR-328-3p, hsa-miR-328-5p, hsa-miR-329-3p, hsa-miR-330-5p, hsa-miR-335-3p, hsa-miR-335-5p, hsa-miR-337-3p, hsa-miR-338-5p, hsa-miR-339-5p, hsa-miR-33a-5p, hsa-miR-33b-3p, hsa-miR-33b-5p, hsa-miR-340-5p, hsa-miR-342-3p, hsa-miR-346, hsa-miR-34a-3p, hsa-miR-34a-5p,
hsa-miR-34b-3p, hsa-miR-34b-5p, hsa-miR-34c-5p, hsa-miR-3529-3p, hsa-miR-3605-5p, hsa-miR-3606-3p, hsa-miR-3609, hsa-miR-3611, hsa-miR-3612, hsa-miR-3613-3p, hsa-miR-3613-5p, hsa-miR-3614-5p, hsa-miR-3616-3p, hsa-miR-3616-5p, hsa-miR-3617-5p, hsa-miR-3619-5p, hsa-miR-362-3p, hsa-miR-362-5p, hsa-miR-3622a-5p, hsa-miR-363-3p, hsa-miR-363-5p, hsa-miR-3646, hsa-miR-3650, hsa-miR-3652, hsa-miR-3659,
hsa-miR-365a-5p, hsa-miR-365b-5p, hsa-miR-3662, hsa-miR-3663-3p, hsa-miR-3664-3p, hsa-miR-3664-5p, hsa-miR-3666, hsa-miR-3668, hsa-miR-367-3p, hsa-miR-3671, hsa-miR-3672, hsa-miR-3674, hsa-miR-3675-5p, hsa-miR-3678-3p, hsa-miR-3679-5p, hsa-miR-3681-3p, hsa-miR-3685, hsa-miR-3688-3p, hsa-miR-3688-5p, hsa-miR-3689a-3p, hsa-miR-3689b-3p, hsa-miR-3689c, hsa-miR-3689d, hsa-miR-3691-3p, hsa-miR-370-3p,
hsa-miR-3714, hsa-miR-371a-5p, hsa-miR-371b-5p, hsa-miR-372-3p, hsa-miR-372-5p, hsa-miR-373-3p, hsa-miR-373-5p, hsa-miR-374b-5p, hsa-miR-375-3p, hsa-miR-376a-5p, hsa-miR-377-3p, hsa-miR-377-5p, hsa-miR-378a-3p, hsa-miR-380-3p, hsa-miR-381-3p, hsa-miR-381-5p, hsa-miR-383-3p, hsa-miR-384, hsa-miR-3910, hsa-miR-3911, hsa-miR-3913-5p, hsa-miR-3914, hsa-miR-3915, hsa-miR-3916, hsa-miR-3919,
hsa-miR-3921, hsa-miR-3922-3p, hsa-miR-3922-5p, hsa-miR-3924, hsa-miR-3926, hsa-miR-3927-5p, hsa-miR-3928-3p, hsa-miR-3929, hsa-miR-3934-3p, hsa-miR-3934-5p, hsa-miR-3936, hsa-miR-3937, hsa-miR-3940-5p, hsa-miR-3941, hsa-miR-3943, hsa-miR-3976, hsa-miR-3978, hsa-miR-409-3p, hsa-miR-409-5p, hsa-miR-410-3p, hsa-miR-411-5p, hsa-miR-412-3p, hsa-miR-421, hsa-miR-423-3p, hsa-miR-423-5p,
hsa-miR-424-5p, hsa-miR-425-5p, hsa-miR-4252, hsa-miR-4254, hsa-miR-4255, hsa-miR-4256, hsa-miR-4257, hsa-miR-4259, hsa-miR-4261, hsa-miR-4262, hsa-miR-4270, hsa-miR-4271, hsa-miR-4272, hsa-miR-4275, hsa-miR-4276, hsa-miR-4278, hsa-miR-4279, hsa-miR-4280, hsa-miR-4281, hsa-miR-4282, hsa-miR-4284, hsa-miR-4288, hsa-miR-429, hsa-miR-4291, hsa-miR-4293,
hsa-miR-4294, hsa-miR-4295, hsa-miR-4298, hsa-miR-4303, hsa-miR-4304, hsa-miR-4306, hsa-miR-4309, hsa-miR-4310, hsa-miR-4316, hsa-miR-432-5p, hsa-miR-4320, hsa-miR-4323, hsa-miR-4324, hsa-miR-4325, hsa-miR-4326, hsa-miR-433-5p, hsa-miR-4330, hsa-miR-4418, hsa-miR-4420, hsa-miR-4421, hsa-miR-4423-3p, hsa-miR-4423-5p, hsa-miR-4425, hsa-miR-4426, hsa-miR-4427,
hsa-miR-4428, hsa-miR-4430, hsa-miR-4433a-3p, hsa-miR-4434, hsa-miR-4435, hsa-miR-4438, hsa-miR-4440, hsa-miR-4441, hsa-miR-4443, hsa-miR-4445-5p, hsa-miR-4446-3p, hsa-miR-4446-5p, hsa-miR-4447, hsa-miR-4450, hsa-miR-4453, hsa-miR-4456, hsa-miR-4458, hsa-miR-4465, hsa-miR-4469, hsa-miR-4471, hsa-miR-4472, hsa-miR-4476, hsa-miR-4478, hsa-miR-448, hsa-miR-4482-5p,
hsa-miR-4483, hsa-miR-4486, hsa-miR-4487, hsa-miR-4488, hsa-miR-4491, hsa-miR-4493, hsa-miR-4496, hsa-miR-449a, hsa-miR-449b-3p, hsa-miR-449b-5p, hsa-miR-449c-5p, hsa-miR-4500, hsa-miR-4505, hsa-miR-4507, hsa-miR-4508, hsa-miR-450a-1-3p, hsa-miR-450b-3p, hsa-miR-4510, hsa-miR-4512, hsa-miR-4514, hsa-miR-4516, hsa-miR-4518, hsa-miR-451a, hsa-miR-452-5p, hsa-miR-4522,
hsa-miR-4524a-3p, hsa-miR-4524a-5p, hsa-miR-4524b-3p, hsa-miR-4524b-5p, hsa-miR-4525, hsa-miR-4531, hsa-miR-4533, hsa-miR-4534, hsa-miR-4537, hsa-miR-4538, hsa-miR-454-3p, hsa-miR-455-3p, hsa-miR-455-5p, hsa-miR-4635, hsa-miR-4638-5p, hsa-miR-4639-5p, hsa-miR-4640-3p, hsa-miR-4640-5p, hsa-miR-4643, hsa-miR-4644, hsa-miR-4645-5p, hsa-miR-4647, hsa-miR-4649-3p, hsa-miR-4649-5p, hsa-miR-4652-3p,
hsa-miR-4653-5p, hsa-miR-4654, hsa-miR-4656, hsa-miR-4657, hsa-miR-4659a-3p, hsa-miR-4659b-3p, hsa-miR-4661-3p, hsa-miR-4662b, hsa-miR-4663, hsa-miR-4665-5p, hsa-miR-4666a-3p, hsa-miR-4666a-5p, hsa-miR-4666b, hsa-miR-4668-3p, hsa-miR-4668-5p, hsa-miR-4670-3p, hsa-miR-4671-5p, hsa-miR-4673, hsa-miR-4680-3p, hsa-miR-4680-5p, hsa-miR-4682, hsa-miR-4685-5p, hsa-miR-4689, hsa-miR-4692, hsa-miR-4693-3p,
hsa-miR-4695-5p, hsa-miR-4697-5p, hsa-miR-4698, hsa-miR-4700-3p, hsa-miR-4701-3p, hsa-miR-4701-5p, hsa-miR-4706, hsa-miR-4708-5p, hsa-miR-4713-5p, hsa-miR-4714-5p, hsa-miR-4716-3p, hsa-miR-4716-5p, hsa-miR-4717-5p, hsa-miR-4720-3p, hsa-miR-4720-5p, hsa-miR-4722-5p, hsa-miR-4723-3p, hsa-miR-4723-5p, hsa-miR-4724-5p, hsa-miR-4725-3p, hsa-miR-4726-3p, hsa-miR-4726-5p, hsa-miR-4727-3p, hsa-miR-4728-3p, hsa-miR-4728-5p,
hsa-miR-4731-3p, hsa-miR-4731-5p, hsa-miR-4735-3p, hsa-miR-4735-5p, hsa-miR-4736, hsa-miR-4737, hsa-miR-4738-3p, hsa-miR-4739, hsa-miR-4743-3p, hsa-miR-4747-5p, hsa-miR-4749-5p, hsa-miR-4750-3p, hsa-miR-4751, hsa-miR-4753-3p, hsa-miR-4753-5p, hsa-miR-4755-3p, hsa-miR-4755-5p, hsa-miR-4756-5p, hsa-miR-4757-5p, hsa-miR-4760-3p, hsa-miR-4761-5p, hsa-miR-4762-5p, hsa-miR-4763-3p, hsa-miR-4768-3p, hsa-miR-4768-5p,
hsa-miR-4769-3p, hsa-miR-4769-5p, hsa-miR-4770, hsa-miR-4771, hsa-miR-4772-3p, hsa-miR-4775, hsa-miR-4778-5p, hsa-miR-4779, hsa-miR-4781-3p, hsa-miR-4781-5p, hsa-miR-4782-3p, hsa-miR-4784, hsa-miR-4786-5p, hsa-miR-4789-3p, hsa-miR-4789-5p, hsa-miR-4791, hsa-miR-4794, hsa-miR-4795-3p, hsa-miR-4795-5p, hsa-miR-4796-3p, hsa-miR-4797-5p, hsa-miR-4798-3p, hsa-miR-4799-3p, hsa-miR-4801, hsa-miR-4804-3p,
hsa-miR-483-5p, hsa-miR-484, hsa-miR-485-5p, hsa-miR-486-3p, hsa-miR-488-3p, hsa-miR-488-5p, hsa-miR-490-3p, hsa-miR-490-5p, hsa-miR-491-3p, hsa-miR-491-5p, hsa-miR-493-5p, hsa-miR-494-3p, hsa-miR-494-5p, hsa-miR-495-3p, hsa-miR-495-5p, hsa-miR-496, hsa-miR-497-3p, hsa-miR-497-5p, hsa-miR-498-5p, hsa-miR-4999-3p, hsa-miR-499b-5p, hsa-miR-5000-5p, hsa-miR-5001-3p, hsa-miR-5003-3p, hsa-miR-5003-5p,
hsa-miR-5004-5p, hsa-miR-5006-3p, hsa-miR-5008-5p, hsa-miR-500b-3p, hsa-miR-500b-5p, hsa-miR-501-3p, hsa-miR-501-5p, hsa-miR-5010-5p, hsa-miR-5011-5p, hsa-miR-502-3p, hsa-miR-502-5p, hsa-miR-503-3p, hsa-miR-503-5p, hsa-miR-504-3p, hsa-miR-504-5p, hsa-miR-505-3p, hsa-miR-505-5p, hsa-miR-506-3p, hsa-miR-506-5p, hsa-miR-508-3p, hsa-miR-5088-5p, hsa-miR-5089-5p, hsa-miR-509-3-5p, hsa-miR-509-5p, hsa-miR-5091,
hsa-miR-510-5p, hsa-miR-511-3p, hsa-miR-512-3p, hsa-miR-512-5p, hsa-miR-513a-3p, hsa-miR-513a-5p, hsa-miR-513b-3p, hsa-miR-513b-5p, hsa-miR-513c-3p, hsa-miR-516a-3p, hsa-miR-516b-3p, hsa-miR-516b-5p, hsa-miR-5187-3p, hsa-miR-5189-5p, hsa-miR-518a-5p, hsa-miR-518c-5p, hsa-miR-5190, hsa-miR-5192, hsa-miR-5193, hsa-miR-5194, hsa-miR-5195-3p, hsa-miR-5196-3p, hsa-miR-5196-5p, hsa-miR-5197-3p, hsa-miR-5197-5p,
hsa-miR-519a-3p, hsa-miR-519b-3p, hsa-miR-519c-3p, hsa-miR-519d-3p, hsa-miR-520a-3p, hsa-miR-520a-5p, hsa-miR-520b-3p, hsa-miR-520c-3p, hsa-miR-520d-3p, hsa-miR-520e-3p, hsa-miR-520g-3p, hsa-miR-520h, hsa-miR-525-5p, hsa-miR-526b-3p, hsa-miR-526b-5p, hsa-miR-527, hsa-miR-541-5p, hsa-miR-542-3p, hsa-miR-543, hsa-miR-544a, hsa-miR-545-3p, hsa-miR-548a-3p, hsa-miR-548ac, hsa-miR-548ae-3p, hsa-miR-548ah-3p,
hsa-miR-548ah-5p, hsa-miR-548aj-3p, hsa-miR-548aj-5p, hsa-miR-548am-3p, hsa-miR-548ao-5p, hsa-miR-548aq-3p, hsa-miR-548ar-3p, hsa-miR-548at-5p, hsa-miR-548au-3p, hsa-miR-548av-3p, hsa-miR-548av-5p, hsa-miR-548aw, hsa-miR-548ax, hsa-miR-548az-3p, hsa-miR-548az-5p, hsa-miR-548bb-3p, hsa-miR-548c-3p, hsa-miR-548d-3p, hsa-miR-548e-3p, hsa-miR-548e-5p, hsa-miR-548f-3p, hsa-miR-548f-5p, hsa-miR-548g-3p, hsa-miR-548g-5p, hsa-miR-548h-3p,
hsa-miR-548j-3p, hsa-miR-548k, hsa-miR-548l, hsa-miR-548n, hsa-miR-548o-3p, hsa-miR-548p, hsa-miR-548s, hsa-miR-548t-5p, hsa-miR-548v, hsa-miR-548x-3p, hsa-miR-548x-5p, hsa-miR-548z, hsa-miR-551b-5p, hsa-miR-552-3p, hsa-miR-552-5p, hsa-miR-5571-5p, hsa-miR-558, hsa-miR-5580-3p, hsa-miR-5580-5p, hsa-miR-5582-3p, hsa-miR-5582-5p, hsa-miR-5584-5p, hsa-miR-5585-5p, hsa-miR-5586-3p, hsa-miR-5586-5p,
hsa-miR-5587-5p, hsa-miR-5588-5p, hsa-miR-5589-3p, hsa-miR-5589-5p, hsa-miR-561-5p, hsa-miR-567, hsa-miR-5680, hsa-miR-5681b, hsa-miR-5682, hsa-miR-5690, hsa-miR-5692a, hsa-miR-5693, hsa-miR-5697, hsa-miR-5698, hsa-miR-5699-3p, hsa-miR-570-3p, hsa-miR-5700, hsa-miR-5702, hsa-miR-5703, hsa-miR-571, hsa-miR-573, hsa-miR-5739, hsa-miR-574-5p, hsa-miR-578, hsa-miR-5787,
hsa-miR-581, hsa-miR-586, hsa-miR-588, hsa-miR-590-3p, hsa-miR-591, hsa-miR-593-3p, hsa-miR-595, hsa-miR-596, hsa-miR-598-3p, hsa-miR-603, hsa-miR-605-3p, hsa-miR-605-5p, hsa-miR-606, hsa-miR-6069, hsa-miR-607, hsa-miR-6072, hsa-miR-6074, hsa-miR-6076, hsa-miR-6077, hsa-miR-6080, hsa-miR-6081, hsa-miR-6083, hsa-miR-6086, hsa-miR-6088, hsa-miR-6089,
hsa-miR-612, hsa-miR-6124, hsa-miR-6126, hsa-miR-6127, hsa-miR-6128, hsa-miR-6129, hsa-miR-6130, hsa-miR-6132, hsa-miR-6133, hsa-miR-6134, hsa-miR-615-3p, hsa-miR-615-5p, hsa-miR-616-3p, hsa-miR-616-5p, hsa-miR-6165, hsa-miR-618, hsa-miR-619-5p, hsa-miR-620, hsa-miR-621, hsa-miR-622, hsa-miR-624-3p, hsa-miR-624-5p, hsa-miR-625-5p, hsa-miR-626, hsa-miR-627-3p,
hsa-miR-629-3p, hsa-miR-630, hsa-miR-632, hsa-miR-633, hsa-miR-635, hsa-miR-636, hsa-miR-641, hsa-miR-642a-5p, hsa-miR-644a, hsa-miR-645, hsa-miR-646, hsa-miR-648, hsa-miR-6499-3p, hsa-miR-650, hsa-miR-6500-3p, hsa-miR-6501-5p, hsa-miR-6502-3p, hsa-miR-6504-3p, hsa-miR-6505-5p, hsa-miR-6506-5p, hsa-miR-6508-3p, hsa-miR-6508-5p, hsa-miR-651-3p, hsa-miR-651-5p, hsa-miR-6510-3p,
hsa-miR-6510-5p, hsa-miR-6511a-5p, hsa-miR-6512-3p, hsa-miR-6513-3p, hsa-miR-6513-5p, hsa-miR-6515-3p, hsa-miR-6516-3p, hsa-miR-6516-5p, hsa-miR-653-3p, hsa-miR-654-3p, hsa-miR-655-5p, hsa-miR-659-3p, hsa-miR-660-3p, hsa-miR-661, hsa-miR-663a, hsa-miR-664a-5p, hsa-miR-665, hsa-miR-670-3p, hsa-miR-671-5p, hsa-miR-6716-3p, hsa-miR-6716-5p, hsa-miR-6720-3p, hsa-miR-6720-5p, hsa-miR-6721-5p, hsa-miR-6722-3p,
hsa-miR-6728-5p, hsa-miR-6729-5p, hsa-miR-6730-5p, hsa-miR-6731-5p, hsa-miR-6732-3p, hsa-miR-6732-5p, hsa-miR-6733-3p, hsa-miR-6733-5p, hsa-miR-6736-3p, hsa-miR-6736-5p, hsa-miR-6738-5p, hsa-miR-6739-5p, hsa-miR-6741-3p, hsa-miR-6741-5p, hsa-miR-6744-3p, hsa-miR-6745, hsa-miR-6746-5p, hsa-miR-6747-5p, hsa-miR-6748-5p, hsa-miR-6749-3p, hsa-miR-6751-3p, hsa-miR-6751-5p, hsa-miR-6752-5p, hsa-miR-6753-5p, hsa-miR-6754-3p,
hsa-miR-6754-5p, hsa-miR-6756-3p, hsa-miR-6756-5p, hsa-miR-6757-3p, hsa-miR-6758-5p, hsa-miR-6759-5p, hsa-miR-6760-5p, hsa-miR-6761-5p, hsa-miR-6764-3p, hsa-miR-6764-5p, hsa-miR-6765-3p, hsa-miR-6765-5p, hsa-miR-6766-3p, hsa-miR-6766-5p, hsa-miR-6769a-3p, hsa-miR-6769b-3p, hsa-miR-6771-5p, hsa-miR-6772-5p, hsa-miR-6773-3p, hsa-miR-6774-5p, hsa-miR-6776-3p, hsa-miR-6777-5p, hsa-miR-6779-5p, hsa-miR-6780a-5p, hsa-miR-6780b-5p,
hsa-miR-6782-3p, hsa-miR-6783-5p, hsa-miR-6784-3p, hsa-miR-6784-5p, hsa-miR-6785-5p, hsa-miR-6786-5p, hsa-miR-6787-3p, hsa-miR-6788-5p, hsa-miR-6790-3p, hsa-miR-6791-3p, hsa-miR-6792-5p, hsa-miR-6793-5p, hsa-miR-6794-5p, hsa-miR-6795-3p, hsa-miR-6795-5p, hsa-miR-6797-3p, hsa-miR-6797-5p, hsa-miR-6798-5p, hsa-miR-6799-5p, hsa-miR-6800-3p, hsa-miR-6800-5p, hsa-miR-6801-5p, hsa-miR-6802-5p, hsa-miR-6803-5p, hsa-miR-6804-5p,
hsa-miR-6805-5p, hsa-miR-6806-5p, hsa-miR-6807-3p, hsa-miR-6807-5p, hsa-miR-6808-5p, hsa-miR-6809-3p, hsa-miR-6817-3p, hsa-miR-6818-3p, hsa-miR-6818-5p, hsa-miR-6820-5p, hsa-miR-6821-3p, hsa-miR-6823-3p, hsa-miR-6823-5p, hsa-miR-6824-3p, hsa-miR-6825-5p, hsa-miR-6826-3p, hsa-miR-6829-3p, hsa-miR-6830-3p, hsa-miR-6832-3p, hsa-miR-6832-5p, hsa-miR-6833-3p, hsa-miR-6836-5p, hsa-miR-6837-3p, hsa-miR-6837-5p, hsa-miR-6838-5p,
hsa-miR-6839-3p, hsa-miR-6840-3p, hsa-miR-6842-3p, hsa-miR-6842-5p, hsa-miR-6846-5p, hsa-miR-6847-5p, hsa-miR-6848-5p, hsa-miR-6849-3p, hsa-miR-6851-3p, hsa-miR-6851-5p, hsa-miR-6853-5p, hsa-miR-6856-5p, hsa-miR-6857-5p, hsa-miR-6858-5p, hsa-miR-6859-3p, hsa-miR-6859-5p, hsa-miR-6860, hsa-miR-6861-3p, hsa-miR-6862-3p, hsa-miR-6864-3p, hsa-miR-6867-3p, hsa-miR-6867-5p, hsa-miR-6868-3p, hsa-miR-6868-5p, hsa-miR-6869-5p,
hsa-miR-6870-5p, hsa-miR-6871-3p, hsa-miR-6871-5p, hsa-miR-6873-3p, hsa-miR-6873-5p, hsa-miR-6875-3p, hsa-miR-6875-5p, hsa-miR-6876-3p, hsa-miR-6876-5p, hsa-miR-6878-3p, hsa-miR-6878-5p, hsa-miR-6880-5p, hsa-miR-6883-5p, hsa-miR-6884-5p, hsa-miR-6885-3p, hsa-miR-6885-5p, hsa-miR-6887-3p, hsa-miR-6887-5p, hsa-miR-6888-3p, hsa-miR-6888-5p, hsa-miR-6889-5p, hsa-miR-6890-3p, hsa-miR-6890-5p, hsa-miR-6891-3p, hsa-miR-6891-5p,
hsa-miR-6893-3p, hsa-miR-6893-5p, hsa-miR-6894-5p, hsa-miR-6895-3p, hsa-miR-7-5p, hsa-miR-708-5p, hsa-miR-7106-5p, hsa-miR-7109-5p, hsa-miR-7110-3p, hsa-miR-7110-5p, hsa-miR-7111-3p, hsa-miR-7111-5p, hsa-miR-7113-5p, hsa-miR-7114-5p, hsa-miR-7150, hsa-miR-7151-3p, hsa-miR-7151-5p, hsa-miR-7152-3p, hsa-miR-7152-5p, hsa-miR-7154-3p, hsa-miR-7157-5p, hsa-miR-7158-3p, hsa-miR-7158-5p, hsa-miR-7159-5p, hsa-miR-7160-3p,
hsa-miR-7160-5p, hsa-miR-7161-3p, hsa-miR-7162-3p, hsa-miR-7162-5p, hsa-miR-744-3p, hsa-miR-744-5p, hsa-miR-7515, hsa-miR-759, hsa-miR-760, hsa-miR-761, hsa-miR-762, hsa-miR-765, hsa-miR-766-3p, hsa-miR-766-5p, hsa-miR-767-5p, hsa-miR-769-3p, hsa-miR-769-5p, hsa-miR-7703, hsa-miR-7704, hsa-miR-7844-5p, hsa-miR-7845-5p, hsa-miR-7847-3p, hsa-miR-7849-3p, hsa-miR-7853-5p, hsa-miR-7854-3p,
hsa-miR-7855-5p, hsa-miR-7977, hsa-miR-8052, hsa-miR-8054, hsa-miR-8055, hsa-miR-8056, hsa-miR-8059, hsa-miR-8063, hsa-miR-8064, hsa-miR-8066, hsa-miR-8067, hsa-miR-8068, hsa-miR-8071, hsa-miR-8073, hsa-miR-8079, hsa-miR-8082, hsa-miR-8085, hsa-miR-8485, hsa-miR-873-5p, hsa-miR-874-5p, hsa-miR-875-3p, hsa-miR-877-3p, hsa-miR-877-5p, hsa-miR-885-3p, hsa-miR-885-5p,
hsa-miR-887-3p, hsa-miR-887-5p, hsa-miR-888-5p, hsa-miR-889-5p, hsa-miR-890, hsa-miR-891a-3p, hsa-miR-891b, hsa-miR-892b, hsa-miR-892c-5p, hsa-miR-9-3p, hsa-miR-9-5p, hsa-miR-922, hsa-miR-92a-1-5p, hsa-miR-92a-2-5p, hsa-miR-92a-3p, hsa-miR-92b-3p, hsa-miR-93-3p, hsa-miR-93-5p, hsa-miR-935, hsa-miR-936, hsa-miR-938, hsa-miR-939-3p, hsa-miR-940, hsa-miR-942-5p, hsa-miR-95-5p,
hsa-miR-96-3p, hsa-miR-96-5p, hsa-miR-98-3p, hsa-miR-98-5p, hsa-miR-99a-5p, hsa-miR-99b-5p

microRNA set: response to virus (GO:0009615)
